spink1
Homo sapiens, Harmonizome dataset GeneRIF Biological Term Annotations

serine peptidase inhibitor, Kazal type 1. The protein encoded by this gene is a trypsin inhibitor, which is secreted from pancreatic acinar cells into pancreatic juice. It is thought to function in the prevention of trypsin-catalyzed premature activation of zymogens within the pancreas and the pancreatic duct. Mutations in this gene are associated with hereditary pancreatitis and tropical calcific pancreatitis. [provided by RefSeq, Oct 2008] (NCBI Entrez Gene Database, 6690)

Set type: biological term
Association: gene-biological term associations from literature-supported statements describing functions of genes
Measurement: association by literature curation

Genes (9):
- CFTR (CF transmembrane conductance regulator)
- PRSS1 (serine protease 1)
- REG1A (regenerating family member 1 alpha)
- CTSB (cathepsin B)
- ETS1 (ETS proto-oncogene 1, transcription factor)
- SPINK9 (serine peptidase inhibitor Kazal type 9)
- SPINK1 (serine peptidase inhibitor Kazal type 1)
- CASR (calcium sensing receptor)
- TCF7L2 (transcription factor 7 like 2)
